GO term: negative regulation of small GTPase mediated signal transduction
Species: Saccharomyces cerevisiae S288C
Database: Gene Ontology annotations
Description: Any process that stops, prevents, or reduces the frequency, rate or extent of small GTPase mediated signal transduction.
Identifier: GO:0051058
Synonyms: down regulation of small GTPase mediated signal transduction; down-regulation of small GTPase mediated signal transduction; downregulation of small GTPase mediated signal transduction; negative regulation of small GTPase-mediated signal transduction
Parent terms: is a regulation of small GTPase mediated signal transduction; is a negative regulation of intracellular signal transduction
Regulates: negatively regulates small GTPase-mediated signal transduction
Child terms with annotated genes: negative regulation of septation initiation signaling (2); negative regulation of Rho protein signal transduction (5); negative regulation of Ras protein signal transduction (5)
Aspect: biological process
Evidence codes: IGI genetic interaction

Genes annotated directly (2):
- IML1 (GTPase-activating protein IML1): involved in, IGI with GTR2 PMID:23716719; IGI with GTR1 PMID:23716719
- NPR3 (Npr3p): involved in, IGI with GTR1 PMID:23716719

Further genes annotated to more specific terms (12):
- BAG7 (GTPase-activating protein BAG7)
- IRA1 (GTPase-activating protein IRA1)
- SAC7 (GTPase-activating protein SAC7)
- BEM3 (GTPase-activating protein BEM3)
- BCY1 (cAMP-dependent protein kinase regulatory subunit BCY1)
- IRA2 (Ras GTPase activating protein IRA2)
- GPB2 (Gpb2p)
- BUB2 (Bub2p)
- BEM2 (GTPase-activating protein BEM2)
- BFA1 (Bfa1p)
- GPB1 (Gpb1p)
- LRG1 (GTPase-activating protein LRG1)
